# mitotic domain 14

Organism: Drosophila melanogaster
Source: Alliance of Genome Resources curated wild-type expression

In each half of the embryo, this mitotic domain consists of a row of one or two cells wide immediately lateral to the ventral furrow. The two rows of cells that form this domain lie on opposite sides of mitotic domain 10 in the blastoderm-stage embryo, but are brought together at the ventral midline when domain 10 invaginates.

Genes expressed here (1):
- stg (string): (embryonic stage 8, in situ reporter) PMID:10101114; (embryonic stage 8, RNA in situ) PMID:10101114

Identifier: FBbt:00000073
Synonyms: mitotic domain delta14-14
Parent terms: is a mitotic domain; part of stage 8 embryo
